utilization of carbon source: decreased (lactate)
Candida albicans SC5314, Candida Genome Database phenotype annotations

Parent terms: is a utilization of carbon source: decreased

Genes whose perturbation gives this phenotype (1):
- SAK1: null, homozygous diploid, classical genetics PMID:28337802
